oocyte growth
Xenopus laevis, Gene Ontology annotations

The developmental growth process in which an oocyte irreversibly increases in size over time by accretion and biosynthetic production of matter similar to that already present.

Identifier: GO:0001555
Parent terms: is a developmental process involved in reproduction; is a developmental cell growth; part of oocyte development
Aspect: biological process
Evidence codes: ISS sequence or structural similarity

Genes annotated directly (1):
- dcaf13.L (DDB1 and CUL4 associated factor 13 L homeolog): acts upstream of or within, ISS
